# Extracellular matrix organization

Organism: Rattus norvegicus
Source: Reactome, Enrichment Map gene sets
Note: members projected from human orthologs

Genes (266):
P4ha3 Eln Sspn Mmp11 Timp2 Mfap5 Dmp1 Adamts4 Prkca Tnc A2m Bmp2 Ctsl Itgb4 Mmp25 Prss1 Col4a4 Capn5 Capn8 Mmp20 Capn10 Itgav Itgb1 Col16a1 Tnxb
Bmp1 Loxl3 Ctrb1 Fgg Capn2 Ctsk Sparc ENSRNOG00000071144 Matn4 Klk12 Mmp9 Capn6 Prss3 Col9a3 Scube3 Col26a1 Itga9 Sntb2 ENSRNOG00000069479 Cma1 Matn3 Klkb1 Adamts5 Klk6 Sdc4
Mmp3 Mmp7 Lum Bsg Itga1 Try5 Capn15 Elane Mmp24 Col4a1 Klk1c4 Fgf2 Thbs1 Sh3pxd2a Vcam1 Col25a1 Col8a1 Adam15 Klk10 Plod3 Bmp10 Mfap4 Sgcg Pcolce2 Col4a5
Col6a5 Itgad Prss2l1 Ctsd Col5a1 Sntg2 Bcan Scube1 Fga Fgb Tll1 Col2a1 ENSRNOG00000066972 Ncan Klk1c2 Ltbp3 Capns1 Col7a1 Cd47 Mmp8 Sdc3 Tgfb2 Icam5 Col13a1 Vcan
Adam10 Mmp13 Col6a6 Col3a1 Comp Try10 Sdc2 Itga2 Madcam1 Tgfb1 Itga8 Lox Ddr2 Plod2 Dtna Col5a3 Col11a2 Adam12 Cts7l2 Capn11 Col1a1 Col8a2 Capn13 Col23a1 Jam3
Klk1c6 Loxl1 Col6a3 Itgb7 Mfap2 P3h2 Sgce Dag1 Fbln5 Sgca Capn7 Jam2 Pcolce Itga11 Klk9 Spock3 Agrn Mmp14 Adam8 Ctss Serpinh1 Col17a1 Pxdn Ctsg Colgalt1
Col1a2 Acan Mmp17 Gdf5 Mmp10 Itga4 Lama4 Timp1 Fbn1 Plg Mmp1 Ctsb Col28a1 Icam4 Adamts3 Bmp7 Snta1 Colgalt2 Ibsp Gpr162 P4hb Col15a1 Nid2 Sntb1 Dmd
Itgae LOC102554637 Tll2 Col9a2 Col4a6 Drp2 Klk5l1 Col10a1 Ltbp4 Sgcd Dtnb Pecam1 Icam1 Col18a1 Prss2 Itgb8 P4ha2 Bmp4 Col22a1 Utrn Col4a3 Col4a2 Sgcb Klk7 Mmp2
Efemp2 Dspp Col14a1 Capn12 Bgn Fbln2 F11r Itga5 Phykpl Capn3 Tnr Vtn Tmprss6 Itgb5 Adamts14 Tnn Itgb3 Htra1 Ddr1 Sgcz Optc Mmp15 Ceacam1 Ltbp2 Itga6
Adam19 Mmp16 Capn9 Itgb2 Capn1 Hapln1 Itgax Furin Itgb6 Itgal Spp1 Megf6 Mmp12 Ltbp1 Loxl2 Tpsb2 Matn1 Icam2 Col19a1 Cdh1 Col6a2 Fn1 Loxl4 Serpine1 Itga10
Mmp19 Dcn P4ha1 Plod1 Adamts2 Cd44 Klk1b3 Itga2b Itga7 Cast Itga3 Tgfb3 Col5a2 Sdc1 Col20a1 Col11a1

Identifier: 10184341
